# gibberellic acid transmembrane transport

Organism: Arabidopsis thaliana
Source: Gene Ontology annotations
Aspect: biological process
Evidence codes: IDA direct assay; IGI genetic interaction

The directed movement of gibberellic acid across a membrane.

Genes annotated directly (2):
- SWEET14 (Nodulin MtN3 family protein): acts upstream of or within, IDA PMID:27782132; IGI with SWEET13 PMID:27782132
- SWEET13 (Nodulin MtN3 family protein): acts upstream of or within, IDA PMID:27782132; IGI with SWEET14 PMID:27782132

Identifier: GO:1905200
Parent terms: is a terpenoid transport; is a carboxylic acid transmembrane transport
